AMISULPRIDE
Homo sapiens, Enrichr library DGIdb Drug Targets 2024

Set type: protein targets of a drug or compound
Resource: https://dgidb.org/

Genes (23):
ABCB1, ANKS1B, DRD2, DRD3, HTR1A, HTR1B, HTR1D, HTR1E, HTR1F, HTR2A, HTR2C, HTR3A, HTR3B, HTR3C, HTR3D, HTR3E, HTR4, HTR5A, HTR6, HTR7, RABEP1, SH2B1, SNAP25
